microRNA set: Vascular smooth muscle contraction
Species: Homo sapiens
Database: miEAA, miRPathDB KEGG mature

microRNAs (13):
- hsa-miR-585-3p
- hsa-miR-196b-5p
- hsa-miR-494-3p
- hsa-miR-3142
- hsa-miR-4529-3p
- hsa-miR-200c-3p
- hsa-miR-203a-3p
- hsa-miR-625-3p
- hsa-miR-6786-3p
- hsa-miR-3134
- hsa-miR-5590-5p
- hsa-miR-144-5p
- hsa-miR-432-5p
